# Activation of DNA fragmentation factor

Organism: Homo sapiens
Source: Harmonizome dataset Reactome Pathways 2014
Set type: pathway

Genes (13):
- CASP3 (caspase 3)
- DFFA (DNA fragmentation factor subunit alpha)
- DFFB (DNA fragmentation factor subunit beta)
- H1-0 (H1.0 linker histone)
- H1-1 (H1.1 linker histone, cluster member)
- H1-2 (H1.2 linker histone, cluster member)
- H1-3 (H1.3 linker histone, cluster member)
- H1-4 (H1.4 linker histone, cluster member)
- H1-5 (H1.5 linker histone, cluster member)
- HMGB1 (high mobility group box 1)
- HMGB2 (high mobility group box 2)
- KPNA1 (karyopherin subunit alpha 1)
- KPNB1 (karyopherin subunit beta 1)

Link: http://www.reactome.org/PathwayBrowser/#/R-HSA-211227
